Organism: Homo sapiens
Source: Gene Ontology annotations
Aspect: biological process
Evidence codes: IEA electronic annotation

Genes annotated directly (2):
- HCN1: involved in, IEA
- TRPC5 (transient receptor potential cation channel subfamily C member 5): involved in, IEA

Further genes annotated to more specific terms (2):
AGT, SOD2

GO term: regulation of membrane hyperpolarization
Any process that modulates the frequency, rate or extent of membrane hyperpolarization.
Identifier: GO:1902630
Parent terms: is a regulation of membrane potential; is a regulation of biological process
Regulates: regulates membrane hyperpolarization
Child terms with annotated genes: negative regulation of membrane hyperpolarization (1); positive regulation of membrane hyperpolarization (2)
